KRTAP13-4 (Homo sapiens): relations recorded in curated interaction databases

KRTAP13-4 interacts with BAG4 (IntAct/BioGRID) [PMID 32296183]; CDR2L (IntAct/BioGRID) [PMID 32296183]; CYSRT1 (IntAct/BioGRID) [PMID 32296183]; FCHO1 (IntAct/BioGRID) [PMID 32296183]; GEMIN4 (IntAct/BioGRID) [PMID 32296183]; HOXA1 (IntAct/BioGRID) [PMID 32296183]; NBPF19 (BioGRID) [PMID 32296183]; NOTCH2NLA (BioGRID) [PMID 32296183]; NOTCH2NLC (IntAct) [PMID 32296183]; RHOXF2 (IntAct/BioGRID) [PMID 32296183].